# acetylcholine biosynthetic process

Organism: Xenopus tropicalis
Source: Gene Ontology annotations
Aspect: biological process
Evidence codes: IBA biological aspect of ancestor; IEA electronic annotation

The chemical reactions and pathways resulting in the formation of acetylcholine, the acetic acid ester of the organic base choline.

Genes annotated directly (3):
- slc5a7-like.2 (high affinity choline transporter 1): involved in, IBA
- chat (choline O-acetyltransferase): involved in, IBA
- slc5a7 (solute carrier family 5 (sodium/choline cotransporter), member 7): acts upstream of or within, IEA | involved in, IBA

Identifier: GO:0008292
Synonyms: acetylcholine anabolism; acetylcholine biosynthesis; acetylcholine formation; acetylcholine synthesis
Parent terms: is a acetylcholine metabolic process; is a biosynthetic process
